Organism: Homo sapiens
Source: Harmonizome dataset COSMIC Cell Line Gene Mutation Profiles (part 2 of 2)
Set type: cell line
Association: gene-cell line associations by mutation of gene in cell line
Measurement: gene mutation by data aggregation

Genes, continued:
ZNF343, AADACL2, ARHGEF40, F7, BTBD1, KLHL6, PLK2, GNB5, CDNF, DUSP11, LIPE, DNAAF1, CLTCL1, RO60, TGFBR3, FCHSD1, CCNB1IP1, BRWD1, TJP1, MARK1, DRG1, UNC13A, IL16, THAP9, SCAI,
EMB, CD22, CLIC6, ZNF555, ORC1, SLC6A9, FER, IRF1, MN1, SMOC2, FAM187A, NDST2, OSMR, CERT1, DNASE2, TRAF5, PTPRA, HSP90AA1, RNF180, NXN, TRNT1, RNASEH1, SOCS6, TDP2, PADI1,
HHIPL2, ABCA8, LIMS2, TMEM62, GPR85, MYOZ3, ZNF287, LARP1B, RIF1, NYAP2, WWC2, SLAMF6, PHIP, CHN1, OAZ1, DCAF5, CRYAB, KDM6B, PPP6R3, CILP2, GJA8, BOD1L1, SLC24A2, HNF4G, SEC61A2,
C1QB, COL25A1, MAST3, PLEKHG4, BRWD3, NALF2, CACNA2D1, ZNF257, TRIM47, KIF20B, RAPGEF6, IMPG1, EPC1, MELK, PPP4R3A, DYNC2I1, GTPBP4, OR4N4, LCA5L, LIN9, TNFSF12-TNFSF13, RIGI, TTLL8, OR13C3, ABRA,
PIEZO1, COG5, SLC5A7, SAP130, CCDC191, MORC1, TFB2M, ATP5MC3, ST18, OSBP, MFAP2, TBXA2R, UACA, SYNC, MANSC4, CBLIF, ARID4B, PCDHGA9, EPG5, KLHL42, FAM13B, OGT, UGGT2, SAXO6, KLK9,
PGAM4, REL, ASB2, KEL, ANPEP, CENPL, ICE1, SH3GL3, PRPF40A, UBL4A, MEGF9, NRXN1, KCND2, XRCC5, PTPN4, NCR2, FFAR3, AKTIP, ROBO1, HPS3, SYT9, CLCA1, HSPA1L, CLMN, PLAU,
DCAF7, MTF2, DBF4B, CHM, PCMTD2, TUT7, PYGO1, CFAP43, RIOK1, DNAJB8, CFHR5, DLGAP3, SYCP2, FAP, CBLB, ZNF181, UBE4A, MPDZ, PRSS58, ECHS1, TRIM55, BCHE, CNOT2, PRSS27, KCNA10,
ATP6V0B, RRH, ZNF573, SLC30A8, LETM2, ZNF90, FAM47A, FGF5, REG1A, AGBL5, POU6F1, PHF19, ZNF143, OSBPL1A, PCDHB10, NLRC5, PNMA3, MYO7B, ADAM2, MED26, XKR9, ZNF280B, GDF15, CYP2A13, ZNF788P,
ITPR1, OR2B11, ADAM12, SALL1, DHRS4L2, LEF1, DEUP1, AVL9, MAMSTR, HECW2, ERMAP, MED23, ABCD4, FAM184B, TRIM66, MAD2L2, IGBP1, TAS2R5, CDH12, CNTN2, GBP2, LCA5, UGT1A9, KLHL8, FNDC3A,
PKN2, TM4SF19, SRL, RBMX2, TNNT1, PCDHB14, SCN3A, CAST, CDH18, LRP1, CBY2, MIR3654, KRCC1, USP29, PDCD11, CADM1, SH3BGRL, KRT14, ZNF197, ZNF180, HKDC1, SCAF11, HSPA2, NPR2, ACVRL1,
ZNF569, NEDD4, GH1, WDR73, ZSCAN23, SLC4A7, PPFIA1, OR2F2, POU4F3, CYP3A4, LINS1, RBM12B, KCNH2, SIMC1, SERPINA4, OR51F1, C3AR1, SLC26A9, PRPF39, DDX50, PLEC, PPP2R1A, SMARCA1, RTKN2, TNFRSF21,
COL4A3, OPA3, PTPA, PPP1R12B, RYR2, MFNG, PLA2G7, ROCK1, ZC3H14, IL21R, MTX2, CBFA2T2, WNK3, WDR45, PCNX1, LZTS2, THBS4, TNIK, RBM41, MTTP, BLTP1, KIF21B, CTCFL, DUOX1, PCDHA4,
PCDH19, AVPR1A, ZXDB, AKR1C1, OR5V1, ARHGAP10, PDCD2, TIMM9, KANK4, MAP2, RPSA, ITGAX, SLC4A5, HEPHL1, AFF3, CSHL1, ERICH1, ZFYVE16, FABP6, TMEM209, PTPRC, TFPT, MED13, MME, NR5A2,
OR1C1, OR4F4, IL5RA, PTPRO, MTR, EIF3H, GLA, PRKCI, TMX2, AGPAT3, TECTB, ATMIN, RASGRF2, RRAGB, CDS1, CYP7B1, LLPH, NSD2, RPL41, TAF4B, AGAP3, TEX14, NENF, PPP1R21, TCTA,
MC5R, EML6, WDR44, DRAM1, PDGFD, OR4M1, NARF, PCDHB11, SLCO6A1, ZNF195, PAK1IP1, MOB4, PCYT1B, COL5A3, KCNK16, TTC14, GPRASP1, CYP2R1, KRTAP16-1, ZNF541, SLC38A5, KLHL13, ERCC6, SKAP1, OR4K17,
EN2, THSD7B, SLC9B1, ZNF480, DNTTIP2, PLCZ1, DCAF13, MRPS11, CHRNB4, MBNL3, ABCB5, ZNF57, SAXO1, FCER1A, CIRSR, LRRC3C, TRPM2, AKAP9, ATF7, QRICH2, STIL, MC2R, SNAP91, FUCA1, XRCC6,
THUMPD1, DNAH11, CENPI, ATRX, SOX9, NDST3, LEPR, ELAC1, UBXN6, ZXDA, B3GNT8, PARP15, DEPDC5, MTERF4, CERKL, TRANK1, DDX24, EIF4G1, CENPF, LSM4, EPHX2, NIPA1, ADCY8, FBXW8, MYOF,
ANKS6, OR51G2, ABCG2, SCAND1, S100A7P3, CYP4F12, ZNF407, SPATA13, PROX2, FAM135B, HLA-DMB, KRAS, DRC11, ATIC, KRT33B, TENT4A, HRH3, AADAT, MMEL1, OR8H1, STIM2, SDCCAG8, BCAP31, DEFB126, PCDHA9,
ST6GALNAC1, CEP104, CCDC144BP, PRR4, PIK3R4, EXOC1, ZFHX4, ZNF547, USP6, LAMC2, FRMD4B, PRMT7, P3H1, TEX11, MED12, ADGRF2P, BMPER, MFSD8, CELF4, ENTPD4, DEFB110, ZAR1L, MUC5AC, DSE, TRIT1,
PCDHGA1, CHL1, ZZEF1, DENND4C, SNX7, PATE1, CHD1L, SLCO1B3, ADAMTS6, SGMS1, PTPRT, AP1S2, SLC22A10, CDH17, ANKEF1, STEAP4, TYW3, PCDHA11, MCM3AP, TG, AMY1C, ALAS1, CLEC17A, NEK5, ARHGAP5,
DCAKD, ALKBH2, ATP10D, DBN1, LARS1, KIAA1755, LIMK1, HYAL3, SLC25A26, DCN, SLC5A11, ASB5, NR4A3, ALPP, FGGY, ITIH6, PCGF5, RXYLT1, DENND2A, BYSL, FANCD2, ZNF146, IRX5, DMGDH, XRCC1,
SEC14L5, LRCH2, CUL5, MMP17, HCN3, EXTL1, RYK, TNFSF8, NSFL1C, CYP1A2, IFT140, PDZRN4, ARSF, ADCY10, CDX4, ZNF106, DPYS, IFIT1B, ATP10A, TENT5D, PTGS1, ALDH6A1, MMP20, LMBRD2, ACAP1,
PSMB7, NLRP5, XRN2, FZD2, SYNE3, ASB14, CLMP, CHPT1, RGPD3, ANKRD27, SLC9A2, CHIC1, RSU1, CEACAM16, THEM5, ZBTB44, COPA, MTRR, RPTN, KEAP1, SEC24A, GH2, ZNF563, FAM3B, HTATSF1,
CCKAR, SLC5A6, DCP1A, CPO, ZNF736, DPYSL3, DNAJC7, FCHSD2, PTPRR, CD160, OR5D14, CCDC175, EIF2S2, PDK4, ZNF562, CCNT2, LILRB3, DNAL4, SPTBN2, ZNF583, TFPI, DNAH7, MOXD1, STX17, POLB,
YRDC, PPP1R3A, CCDC42, LOC81691, NDNF, KAT6A, OR51Q1, TIMELESS, MCHR1, NTS, SLC6A1, SLC5A5, LGALS8, B2M, GNAQ, ABCG4, GABRA5, HSP90B1, KLHL11, CDC42EP3, RAD23A, SMARCC2, SLC35F5, PRRC2C, USF3,
PALS1, SHMT1, OR51D1, ABCC5, SCNN1B, SCAND3, PPEF2, ZMYM1, CENPS, FSIP1, KNG1, RRAGD, RAB15, PGR, SLC17A4, PTPRB, NCK1, DLC1, STAG2, LMNB1, SYNGR4, NUP205, UBE2NL, TRDMT1, LNPK,
CPEB1, PTPRG, ATP6V1E2, CDH10, LGR4, AGK, TAOK1, CLEC3B, ASH1L, CCDC88A, NEUROD1, L1TD1, CNTNAP3B, ZNF326, CAV3, NCAPH, CYB5D1, CCDC73, METTL6, PIK3CG, SORBS2, CMAHP, TNPO1, OR4M2, RNF169,
NUP210L, RBM26, FBXL4, SLC25A23, CTBP2, CAPSL, NPTX1, WASHC4, GABBR2, DYTN, DNAJC10, ANKRD34B, BRD9, TPST2, VWF, ACTR6, HINT1, FASTK, NFYA, SIDT1, TCF7L1, APC, KMT5B, AFG1L, ARHGEF15,
F12, RYR3, ARHGDIB, FANCL, PHF21A, RUNDC3B, CHD8, SYDE1, CLCN1, LRRC34, STARD6, STOX2, PCDHAC2, TANC2, DOCK10, BBS4, TIMP2, RABGAP1, TOMM70, HOXC8, GLT1D1, CACNA1G, ATP6V1H, RAB38, GRIK1,
EXT1, SREK1, ZNF23, ETFDH, NTRK1, GLCE, CRYBA2, PNP, ARHGEF33, KIF2B, GRHL1, AGGF1, DRC9, RFX6, B3GALT1, CTCF, ANKMY2, AMER3, TIAM1, GPR15, COL6A6, PI4KB, APBB2, SLC27A3, NUBPL,
ZNF714, KCNAB1, DTL, GLYR1, RALGAPA2, LIPH, INTU, CD40LG, MPHOSPH10, CABP7, PTCH2, CHD7, CDH19, CDKL3, NFATC2, SMARCAD1, SP100, ARHGAP4, WDR72, TP53RK, SEMA5B, MTPAP, KCNH7, PCNX3, OR4C6,
HSPA12A, ERGIC2, AGMO, ZNF732, MYH8, MYO5B, KRT15, CROT, EFCAB14, TUBB2B, MKX, MON2, ZNF625, DOK6, SFPQ, IGHMBP2, MYH10, CEP89, APLNR, GAS2, RHOG, HPRT1, DNAH9, GSAP, INTS6L,
OR52E8, UBAP2, CARD11, LSAMP, KIF4A, MTNR1A, CD8B, TACR3, HSPA1A, FGD2, NYNRIN, PPM1M, IL10RB, KCTD8, RIT2, CSF1, RAET1G, GRTP1, GSDMB, EEFSEC, STOM, UBA1, IDE, FAM43A, PRKG2,
PCDHGB6, ZFYVE9, MIA2, TRIO, AK2, TTI1, STX3, RBKS, PCBP2, TMCO1, DNASE2B, CABIN1, ZFC3H1, AKAP5, ATM, EFCAB5, DCLRE1A, POTEC, NBPF7P, MMP3, SLC26A11, SNED1, ZNF492, NLGN3, MED1,
ABCC4, LUZP1, RTN4, SCN1B, DPYD, RAG2, FGFR2, CHD2, CFAP58, SYT1, TTYH1, CCNB1, NCBP2, BSPH1, CRISPLD2, TTLL6, EPB41L1, RECK, SLC26A3, C2CD3, PCDHAC1, PLD2, MAMLD1, TRAK1, OPN4,
TXK, SYTL4, TRIM6-TRIM34, KCNB2, PCDHGB4, CARF, ZRANB3, ZNF491, SERPINB11, PDLIM7, SEMA4A, PABPC1L, BRS3, RAB10, KTN1, CA1, DNAI3, EFR3B, ACTL6A, TRAK2, CCDC88C, TTC13, TAS2R10, LAMB3, SSX2IP,
CCR3, IGFLR1, DHRS3, SLC26A4, PCNX2, FLACC1, AOX1, PEX13, ATXN3L, P4HA1, RCOR1, OTOG, LMTK2, TMEM37, PCDHB15, G3BP1, DOCK2, SLC4A3, KDM5B, ZNF441, NPHS1, CLCA2, RASL12, DENND1B, ANKRD36C,
PRPF38B, FAM234B, PRKDC, ARID3C, LYSMD2, MAOB, CALCRL, CCDC138, KIF5C, FNTA, WDR54, FLVCR2, CFHR2, GUCY2F, EGF, EIF2S1, CDC5L, FCHO2, ITPR3, NDUFA8, LRRC43, DOCK5, POLR3B, POTEA, LIG4,
INSL6, ADAMTS20, EEF1A2, LPIN3, TIGD2, TUT1, SPDYA, OR2AJ1, OR52L1, OIP5, TAFA4, BEST3, LAPTM4B, ZNF813, NEBL, CACNG7, EFHB, PPM1B, MYO6, AFF2, PKD1L1, AGPS, PRP4K, ABCB4, RIMKLB,
KIF4B, CSNK1D, SIVA1, CCP110, BAZ1B, RIMS2, PPL, OPRD1, MTMR14, SEMA6D, FBF1, CFAP97, ARHGAP19, EPYC, LEKR1, RTEL1, NUP43, PRSS1, PKHD1, DDB1, TLR5, TSC22D2, ACSL5, SLC13A2, TAS2R39,
CNOT7, CACNB1, ZNF560, PTGDR, MFSD1, PJVK, PIP5K1A, MYO3A, H3C12, DUSP26, BCLAF1, BRD1, RBM11, SLC6A16, CYP2C18, SYF2, CASR, KIF13B, WDR12, DNAH6, RERGL, EFEMP1, TMIGD1, HIVEP3, APOBEC2,
MOBP, HOXD4, TIAL1, HUWE1, SPECC1L, PRKCA, RFX4, TERF2IP, FOXD4, HEYL, PSAP, ANO7, THOC1, RIPOR3, NLRP4, URGCP, GARIN4, CAPN11, NCOA1, COL27A1, AKR1A1, VMA12, SERPINA10, TRPM7, PRB1,
DAW1, SPANXD, PMS2, BTN3A1, RAD51AP2, PCDHB18P, SYPL1, ENPEP, MAGEB4, TNFAIP8, CTNNA3, CILK1, GALNT13, TRO, SLITRK1, SLC6A15, MATN1, CLDN14, NETO2, ACLY, SLC32A1, D2HGDH, GPR153, TES, HSDL2,
SBF2, RALGAPA1, CATSPERB, NOS1, SPATA31F1, PHYHIP, SNTG2, HIVEP2, IP6K2, ITSN2, VSIG1, NIPAL4, ARHGAP42, OR4N2, PLA2G6, CHKA, DLX6, ZFYVE19, LYG2, ZBTB22, USP51, SOX6, KIAA1671, CFLAR, ATP6V0D2,
SIX4, HSP90AB1, IFNA10, ZBTB33, SELL, KNL1, SLC7A14, GAD1, GSK3A, FRMPD3, ZPR1, PRDM1, SLC9B2, GFPT2, CSDE1, CRB1, CWH43, ALDH16A1, PTRH2, EIF3L, CTSG, SIPA1L1, SCG2, HERC5, OSBPL5,
SNX9, FAM20B, RBM17, CEP63, NT5E, ARHGAP28, MSMO1, ADD1, LDLRAD2, OTUD6A, ENOX1, ZFP82, AGTR1, ACBD6, CSF2RB, PROS1, CTC1, FLRT3, FUT9, ADAM10, PEX3, CYTIP, VPS54, RPS7, OASL,
LIPI, THAP12, P2RX7, PRDM8, SUMO2, UBXN4, TRPM6, TOPBP1, SAGE1, UCHL5, B3GALT5, SRGAP3, PGA4, CTSH, KCNT1, DCBLD2, IL23R, MRPL20, USP37, PDK3, PARD6G, ARHGAP29, GREB1L, GCC2, MDH1B,
TOX, YWHAH, UPF1, B3GNT9, ROBO2, CENPC, MFAP3, DTHD1, AKR1B15, FAM13A, SYT15, FGA, PEAR1, NSMCE2, RWDD3, TROAP, PEAK1, COPG2, BLNK, IMPA1, ACOD1, ACAN, MYOCD, OSBPL6, KRT33A,
MAPT, GARIN1B, WDR49, SEPHS1, CCN6, SLC9A5, ANGPTL3, ENG, PURG, SCN8A, KNTC1, ACAP2, DEPDC7, CRHBP, RXFP1, CNNM4, MSN, ANKRD17, ZNF25, CDK5RAP2, ADGRF1, CCNYL2, CALR3, CCR8, SVOPL,
BRIX1, PARP12, TLR1, PHF20L1, NSA2, PLPPR4, GLYAT, PAPOLA, ANKLE1, GRM3, ADCY9, TAF7L, ZNF443, CNPY4, TNIP1, SCNN1G, DBT, PALD1, ZDHHC20, CLDN1, C4B, OR8K1, ASCC2, HSPG2, PRIM1,
PXYLP1, SPNS3, FANCA, TRIM58, FLT4, SLC39A6, CNPY2, STK17A, NMI, BARX2, ELOVL4, ZFP2, CMTR1, INTS5, XPC, CSRNP1, CACNA2D4, DIS3L, OR13D1, MYEF2, KLK12, BRF1, CDC26, SNX21, ABCA6,
PIGM, ARID4A, ADAM32, VPS13B, DNAJB5, CNR1, SRGAP2, RCAN2, DOK5, ZBTB9, PAXIP1, SH2D7, DDX60, YY2, EEA1, ARHGAP35, ABCA1, MAGEC2, BIRC8, BCO2, SEMA7A, GOLGA4, ANKRD13C, TNFRSF17, CCPG1,
PLA2G4C, KCNH4, SYT4, FIG4, PPP1R42, SPPL2A, VWA3B, SETX, MTMR10, TRAF3IP2, TRIM60, FKTN, TRPV6, RASAL2, USP14, TTC21A, PHC1P1, KIF1B, KLHL23, UHMK1, TNFSF12, LMOD2, CDC20, BTNL9, SPO11,
HAT1, NDFIP2, TBX22, OR13H1, TMPRSS11F, UMODL1, LILRA6, PRKCQ, CCR1, DCDC1, BHMT2, KBTBD12, NANOG, PRKAB2, SERAC1, FAM163A, WWP2, CPD, PCDHB16, PINX1, GPR171, OR4A15, AP3S2, BECN1, ITGA1,
DKK3, CSPG5, CTTNBP2NL, PALM2AKAP2, ARMCX5, AKT3, WDR59, ROPN1L, MICAL3, OR52E4, PTCH1, SPOCK3, GDPD4, DGAT2, GPR137, ACTR10, ZCCHC8, PKD1L3, ACCSL, MYO18B, GTPBP10, OR5F1, ZNF107, TRAT1, TRAPPC8,
TF, PLB1, TRIM48, DCST1, SMUG1, RANBP2, RAD9B, CDH2, WBP2NL, IL12RB2, MAGEC3, RASL10B, KLHL4, RNF186, UGT3A1, CDH8, ZNF148, CNTN1, TBC1D9, HP, ATP8B2, SIRAL2, CNTNAP5, RGS7, HOMER1,
HJURP, OR4X1, TACC2, DMXL1, FAM149B1, OGFOD1, ZFAT, STRADB, SFRP1, ETV1, RARS2, PHF6, LAMA1, TNMD, PDIA3, SRRM4, LAMP1, ZNF432, RPS6KA2, CAPRIN2, ZNF318, ACY3, CFAP70, MUC16, RCHY1,
RTKN, ZNF175, LRRN3, BNC2, ADH1A, ADGRF5, ITPRID2, TSSK1B, SP3, RGS5, AP5M1, ASAP1, CCDC13, MAGI1, LY86, FLVCR1, UGT2A1, ANKRD35, IL36R, NRP1, THAP5, SPINK6, IRF9, GOLGA5, DOCK3,
DCDC2B, NCKAP1L, PLK4, PCDH18, ARAP2, IFRD1, MMP27, POLR1H, CCL13, ESCO1, PIAS4, OMD, KIF5B, PDGFRA, GALNT11, SLIT3, GRAMD1C, ANGPTL1, AARSD1, LRRC53, CEL, OLA1, AK9, CDHR1, ZDHHC15,
KLHL7, RPGRIP1, GPR155, MX2, SLC35B3, ATP8A2, LONRF2, IER5, ROS1, DISP3, KRTAP9-1, BEST1, SLC30A3, SERPINB7, SLMAP, EOMES, HSF5, PTER, XKR4, ANAPC1, MAST2, OR8U3, TRPC3, HAAO, DESI2,
MIS18BP1, HIF3A, PDE3B, CAND2, ZNF429, COL5A2, MKS1, PPM1D, SPIN4, CRPPA, PEMT, PYHIN1, H1-0, ARID1A, DENND2C, USP22, ATP6V1C2, DENND1A, TMPRSS6, DARS2, ABCC8, ITGA2, ZNF217, TEDDM1, LIAS,
HS6ST3, MAML3, SLC25A21, OLFML2B, OR8K3, MAP1B, RBM3, LRRIQ4, ZKSCAN4, KDM6A, HDHD2, OR2T4, SOAT2, ANOS1, WDR87, NOTCH3, USP53, HSBP1, SPTY2D1, GHRH, CPS1, CCR7, KANSL3, TTC9, RAB3IP,
NCAPG, PLCG2, EFCAB10, MMUT, PEX1, STXBP4, PAGE3, BCL2A1, KLHL24, TNXB, EVI5, COL26A1, GRK3, GAD2, GRIN2D, ELL, PKP4, IFT57, ARNT2, NMNAT2, TJP2, TRIM16L, OR51B5, CORO2A, STAG1,
CYP3A5, DCK, PABPC4, PTGER2, HECW1, NCAM2, EDEM3, HLTF, NLRP6, FMR1NB, BMP5, DYRK3, DSCAML1, FGF12, SSTR2, ERCC6L2, MFAP3L, ZNF234, NME8, GMPPA, FSTL5, ZEB2, TBC1D5, WFDC10A, IL7,
EDA, MMP8, OR8U1, BAZ2B, STK31, RTF1, CLLU1, GEN1, USP44, ADH6, CMTR2, SORBS1, RBSN, BMP15, ADAMTSL1, ZNF486, ATP9A, SLC44A2, COPS9, KRTAP13-3, DYNLT1, SH3KBP1, SPEN, TMIE, ADH4,
QSER1, PSG5, BIRC6, CYLC1, MTOR, PNISR, ACTN2, SERPINE1, OR4C13, PNRC1, OOEP, PRDM14, TLE4, POLR3A, FANCI, CAND1, TGIF2LX, METTL14, TEK, FARSB, UBE2U, SPDYE4, IL17RA, RCC2, NASP,
ZNF280C, TMEM52B, CEP350, CRY2, LAMC1, DDX60L, DSG3, NOSTRIN, CDCP2, CLCN5, TENM1, RFX7, TTC19, RNF145, TRIP11, DUOX2, RPF1, ZNF280A, ERAP1, SPATA4, MRPL50, VNN2, PCDHA5, MROH2B, RUSC2,
KRABD3, LPAR4, KIF6, ARHGAP31, CPNE8, RPE, NBPF20, ZFP91, HOPX, FHOD3, UBA3, ANKRD12, UPRT, GAREM1, FN3KRP, CDRT15, GDF2, DNAAF11, AHR, TLR9, FGF8, SLC6A11, ENPP3, PIAS1, HMGB1P1,
SORCS2, OR2A25, HNRNPK, COL1A2, ZNF624, SIGLEC10, CNGA3, CCDC169, PPIL6, ADGRG4, CACNA1D, ZNF860, MXD1, DSTYK, PRKAR2B, SERPIND1, TMEM184C, RPE65, CHAMP1, NUTM2B, RCOR3, PKHD1L1, VPS52, MCOLN2, TTC28,
ITGA9, PARPBP, ADGRG7, EBF2, MAST4, GNRH1, NR2F2, LTBP4, RINT1, RIC1, DHX57, FASTKD1, CSNK1A1, SLC18A3, SRPRA, ZSCAN21, TDP1, ASTN2, SPZ1, CLIC2, SLC25A15, UGGT1, TXNDC16, UBE2F, CNTNAP4,
SCAF4, TTLL7, DDX11, SLC45A1, PPFIA2, HAP1, MBTPS1, OSTN, FANCM, CRYZ, ADCYAP1, NUP35, PUM2, ZNF449, ADAMTS5, PCCB, SNCA, PLA2G4A, DHTKD1, PROZ, EXOC6, STK24, TDRD5, GPR179, ANO6,
UBE4B, PCDHGB1, TAX1BP1, ENPP4, UTP23, PPP1R26, IVNS1ABP, PGM2, FBH1, SLC33A1, FUNDC1, TLX3, ZC3H11A, FBXO17, EEIG2, CCDC141, OMA1, USH1G, ADAMTS14, CDH9, HHLA1, GRIP1, CENPE, CBX5, PARP4,
ZNF695, DRC3, CFB, SCYL2, USP45, TMEM50B, FMR1, FRY, MAGEA11, MRI1, PNPO, SLC25A52, AMBN, VPS50, USP49, SYNE2, DENND1C, GALNT7, SYT3, PLAAT5, ZDHHC17, DLG3, CDH3, RAD21L1, ITGB6,
RHBDL2, RFX3, SIGLEC12, KCTD14, PLEKHA5, CHD5, NPAS4, OR2W3, SERPINB4, ARHGAP22, MYH4, ZMYM3, MYLK, SLC38A12, ART1, UCHL1, MED13L, CENPN, ATP12A, THEMIS, SPDL1, TFAP2A, COLGALT2, MIPOL1, CAGE1,
NOL10, IFT56, BIVM, SLC9D1, CPN2, GOT1, LINGO2, BMPR2, OR5K1, ENPP1, ITGB3, ADAM17, TBR1, NPS, COPB1, NUP160, ADAMTS16, SVIL, CNTN4, KRT5, SUPT3H, LRRN1, RALYL, ELMO1, ZNF780B,
LYST, SPINK5, NUCKS1, ZNF510, SND1, BMP3, ZNF507, NPC1, PLXDC2, ARHGAP6, UTRN, GLIPR1L1, IL20RB, XBP1, TLR7, CASP3, CFP, MOCS1, MLPH, VWDE, CENPK, NAP1L3, DAZAP2, AMIGO2, NBPF10,
CNRIP1, LILRA3, FGF9, SULT1B1, BCOR, EPHA6, KRT26, BNC1, SHLD2, COPS4, PHYHIPL, SLTM, NPAS3, LCMT2, VWA3A, NTM, TTLL3, MYO1A, TASOR, DDHD1, PHLPP2, COL4A6, TAFAZZIN, CAPN2, JSRP1,
GPR158, TMF1, NMU, MMP16, KASH5, EVPL, SCML1, COBLL1, KATNAL2, OSR1, PRDM10, CGB7, ANKRD28, IL24, KBTBD2, KCNK10, NDUFA6, STK3, NIBAN2, BACE1, ADIG, NLRP13, EPHA5, MGAM, TNS1,
UBC, HPGDS, HCAR3, ANTXR2, STAB2, NBAS, ZNF766, GRIK4, ZNF610, FAT1, ORC3, NANOS3, NCOA3, ACVR2A, GABRA2, KCNA2, FCGBP, OR8K5, CRTAM, SRSF12, HIP1, IGFL3, SCML2, CFHR4, SLC30A6,
RELL1, THUMPD2, GALNT1, BFSP2, MRPL46, CCDC83, SAMD11, SPDYC, ZNF224, CCNYL3, HDAC2, ERICH6B, SNX10, CLSTN1, TANGO6, KLHDC7A, INO80, MTMR8, CDHR3, CAPN6, MXRA5, DLEC1, IL6ST, TTC7B, CNNM1,
STEAP2, UGT2B10, ZFP28, ZNF45, EML4, GJC1, RXFP2, SRRM1, RMND5A, SLC16A7, CALCB, SCAPER, KITLG, TMPO, CARD6, MS4A12, PPP4R1L, OTC, ADAM21, ETAA1, SUPT16H, CD300LB, PRAME, PIK3CB, BEND6,
MAP3K5, LHFPL5, ZNF678, LIMK2, GOLGA6B, PLG, NONO, TAP2, SLFN11, SLC41A1, CHRNA2, ZNF267, MAGEB2, ABCC11, RBP4, RPL10L, ADM2, SLC12A1, DAGLB, ITPRID1, CNOT1, RTL5, DLST, SHQ1, GALK2,
MAPK6, CETN2, MYO18A, SECISBP2, TFDP1, ANKS1B, SLITRK4, GLT8D2, TMEM131L, SP140L, DCUN1D3, FAM32A, ABCA3, H2BW2, RAB31, SUCLA2, DLG5, NPY1R, OR5H2, SKIL, SIPA1L2, UVRAG, TMEM176A, HNRNPR, TCP10L,
SMC3, IARS2, ARHGAP33, CERS6, MMP1, RPL3L, MYH13, NUDT9, ZNF75D, ARMCX3, DNAJC6, PABPN1L, OR6Y1, TMEM183A, PARP2, WHRN, ZSCAN5B, ZIM3, HIF1A, PRKCG, GNA14, SLC35B4, LIPG, PHC3, RABGAP1L,
SIGLEC14, ANKIB1, SP140, ST8SIA1, SOS2, DYNC2H1, VEZT, TDRD3, NCK2, SLC26A7, GLB1L3, ANKRD36, GLB1L, MAP10, DNAJC21, SEMA3D, RMI1, ZNF721, SAMD9, PTGIS, COLQ, TMEM95, OR5J2, PARD6B, FANCB,
PIEZO2, GPATCH4, ENAM, ACHE, C1GALT1C1, KDR, SHANK1, KRT28, ST7, STK32A, SEPTIN11, GABARAPL3, ZSWIM6, NHERF4, TTLL4, GGH, NOTCH4, RNASE13, FOXN4, TRAM1L1, MKRN2, CDKN2AIP, SHE, CD3E, FBXO38,
MYH2, LRRTM3, BTN3A2, GFM2, GAPVD1, IFNL1, ATAD2B, SYNPO2, MED22, TCEA1, DPF3, SLC60A2, ENTPD6, LHX3, PAQR9, SNX2, UGT2B11, TTBK2, CDK12, MCOLN3, ATF7IP, NEXN, AMZ1, TMTC3, TMEM174,
KRTAP13-4, GAN, MTO1, FBXO16, PCDH15, GPC3, BTAF1, DLG4, OR2B3, SMS, DSC3, PKDREJ, LRRC8E, HMGCR, ACVR1C, DLGAP5, TYW2, TTC12, MLX, ARFGEF1, FRMPD1, MAG, SYT14, OR6K6, CRYGS,
FCAMR, IL1RAPL2, SLC9A7, LRRC17, ZNF627, GARRE1, MEAF6, CNBD1, MUC5B, ACTRT1, POU1F1, TRAPPC3L, TNFRSF10C, FMO6P, MR1, L3MBTL4, ZFP64, RGS22, PLEK, LPAR6, OR9Q2, HEATR3, PREPL, GDAP2, PRNT,
PPIP5K2, HSPH1, MED17, RIMS1, PCDHA13, TAF2, PCDHA3, SORCS3, OR8B3, BTK, LRIT3, OR4K15, CDK1, SLC1A4, TSGA10, STARD9, CDKL5, KRT73, CYP3A43, GSTZ1, COL22A1, APEX1, PDILT, ASPN, SMAD4,
PCDHGA5, LMOD3, HLA-B, ACOT9, PICK1, CSMD1, NCAN, CTHRC1, CCDC39, MAP3K3, TECPR2, ATG5, FUBP3, NAB1, PKD1, KAZN, USP7, AR, MICAL2, ZNF749, PHLDB2, PIWIL4, IFNLR1, NACA, VPS35,
FIBIN, PTCHD3, ZWILCH, NLE1, FBN2, TRAPPC9, KDM2B, RNF217, TMPRSS3, CNBP, ZFP62, IPO11, AGBL4, ITGAL, GUCY2C, KRT4, COMMD3, EFHC2, AUTS2, DPP10, TTC21B, THSD1, RASSF9, USP34, FGB,
SGPP2, FCRL4, ALDH1A1, TMEM231, CEP83, ZNF333, TSPAN19, ZNF300, INTS11, MARK2, CYP2C9, ATG2B, CACNA1C, XPO1, FAM110B, SNX12, RXRG, LEPROTL1, PCSK5, ZNF619, CC2D2A, TMEM71, PAK1, TMEM132B, AQP2,
CEP170, RLF, SMC6, GPR31, DYSF, GLRA4, MCL1, KCNJ2, ARHGEF6, SUPT5H, ZIC4, NDUFS1, FAT2, USP43, PLA2G4E, CDK14, NINL, GALNTL6, MTIF2, MAP4K3, POT1, CALCOCO2, ZNF136, COL28A1, OR5AS1,
SULT1E1, NGB, HLA-DRB1, P2RY1, POPDC3, ZBTB26, ALMS1, ACBD4, EDNRA, GSTA5, ICAM5, SERPINI1, RP1, MS4A2, SEC24D, MASP1, ASB15, DHRS7C, UGT3A2, TMCC2, KRTAP4-5, TCERG1, ZFP14, TOP2B, CTR9,
WDR3, PLXNA2, R3HDM2, TOGARAM2, NOP56, RASL11A, PLCB4, NCALD, OR6C68, TMEM38B, PABIR2, ZFYVE26, GLRA2, PLCB2, ZNF7, CORIN, BAIAP2, PPP4R4, STRBP, KLF14, METTL21A, MOCOS, CCDC69, SENP2, PIGC,
RIOK3, TDRD6, PRICKLE2, SLC25A11, VCF1, HORMAD1, ZBTB1, AHNAK2, TMC1, CALCOCO1, SYNGR1, TAF7, NECAP2, MYF5, WAPL, MGA, ADAMTSL2, ENPP5, SMG1, ANXA10, HPS6, PCLAF, YY1, ZNF724, PAM,
ANO3, PIK3C2A, SGO1, UCK2, NCOA6, TMEM223, ATP2B4, ARAP3, APOL6, RPTOR, MYH7, NPRL2, UNC13C, HGD, SPTLC1, RAE1, NKX2-3, SLC16A14, HNF4A, PRELP, DCHS2, PRPS1, DNAI7, CPNE4, SEMA5A,
COL5A1, PDCD4, GK, OR4D5, ATP13A4, ZNF514, PPP1R3B, SNTG1, FOXJ3, MAP7, TLK2, DCLK1, PHF14, WDR62, FDXACB1, FRAS1, DNMT3B, EHBP1L1, ATP1A4, ANKAR, S100A7A, CALCR, UNC13D, PCDHGA3, GCNT1,
SMC4, TAS1R2, CLEC10A, GALNT16, RTL4, TP53BP1, SUN5, MYADM, CDH23, MTFR2, ERCC8, ARRDC3, ABCA13, TPR, LUC7L, PNMA2, IFT52, ECPAS, GPR101, FAM184A, MS4A10, RUFY2, TRIML1, OR4Q3, FOLR2,
MARK3, MYBL1, FMO5, NUP153, GTF2H2C, MUC17, TTLL13, ADAP2, TENM4, NCAPG2, TMC5, OR51A2, ZNF600, ZNF426, KIRREL1, FXR2, MID2, IMPG2, RNASEH2B, RAD50, SLC22A16, SP7, DZIP1, OR2A4, LRRC25,
ADNP2, PTPN11, TNC, ZBTB40, FAM161A, STXBP5L, LAMB4, ALDH5A1, EPN1, PIP4P1, BACH2, TBATA, TCHHL1, DACT1, SLC2A12, TMTC1, HNRNPU, QKI, ZMYM5, PLOD1, FRMD7, DHFR2, HAMP, CCDC163, MTMR1,
RORC, PABIR3, LAD1, SETBP1, PGBD4, KRT75, SLC30A10, MRPL37, ZNF684, ETV2, USP31, EFCAB8, NSUN5P1, B3GNT1, KIRREL3, RNASEL, NPM1, PBRM1, MYO1B, RNF220, SLC9C1, IGFBP3, PNLIP, DENND4B, TRPC4AP,
PRDM5, NGRN, RECQL, SLC10A2, TTC29, CLIC4, GBP5, CCAR1, DHX9, MBNL2, MTREX, PTH, USP6NL, CDON, PSG9, PRSS16, LARP6, OR2T5, IDS, ERVFRD-1, MAGEC1, CSMD3, UBE3C, OTX2, C9,
SLC71A1, ATP2A2, ELP2, SLC25A24, KDM1A, CSNK1G3, AMMECR1, CCAR2, GALNT17, ZNF221, GABRE, EIF3E, SOX3, SLC2A5, RBM12, NUDT19, ZNF142, STRIP2, HMBS, MET, SFTPC, PADI4, ZBTB49, DNMBP, PPID,
WBP4, CATSPER3, ITSN1, FRG1BP, ACOT12, MKLN1, PMCH, TGM5, GNA13, ACOX2, PCDH17, WNT8B, PIK3C2G, ORC2, CHDH, ME3, NUP214, PRORP, SLC24A1, TUBE1, MSL2, SCGB1A1, PCDHGC3, GPR63, DTNA,
MMP2, SPMAP2, KNDC1, ERCC3, DKKL1, SVEP1, ZNF530, PMS2P3, SMTNL2, KRT74, VPS39, APOB, CACHD1, NECTIN3, IL18R1, CASP8, OR5B21, PNKD, THUMPD3, GABBR1, ZNF839, OR6B3, ASGR2, RICTOR, TAFA2,
CHST4, LRIG1, MTM1, TRMT1L, PHF1, BIRC5, ZNF354B, CP, SDK2, CKAP2, GPR149, AIFM1, RAB18, STK33, DENND4A, MAGIX, TRMT9B, SPEF1, OR5P2, VTI1A, GLIS3, EPHB1, ITGA11, HERC3, GOLGA6L2,
IL17RE, LOXHD1, WBP1, CARMIL1, PTPRN, SLX4, KRT77, RFC1, CCDC59, NBEA, JAM3, MACC1, INO80D, ZNF585B, TENT4B, GALNTL5, RTL1, EFCAB11, VPS53, SLC39A12, XRCC4, AP3B1, PPFIA3, SHROOM3, RBM5,
CCDC80, FAM47B, ZNF880, CLCA4, YEATS2, MAP2K4, PER3, ACSM3, EPHA3, HHIP, DTX2, CYP51A1, HUNK, SNCAIP, CLDN17, KLHL12, ST8SIA4, ARHGAP15, CATSPERT, FAM20A, SHANK2, CYP11B2, LRPPRC, CAMKMT, ZNF540,
NUDCD1, ENOX2, DCC, POLI, UCK1, BMX, GOLGA8IP, FPR3, SLC10A5, AWAT2, NSUN7, MYH11, IFNG, PGF, NOL11, LMBR1, KRT83, SNX20, OR10A6, PLXNB2, GRID1, EFCAB6, PPFIBP1, KIF27, SGO2,
GABPB1, SLC26A2, FRRS1, MCRS1, AZI2, S100A9, DNAH3, ADGRB3, GGPS1, MACO1, PTPN13, IGHV1OR21-1, TMTC4, SMIM11, COL15A1, VPS8, KRABD5, SLC38A4, PRKAG2, SMAD2, TTK, COL14A1, SIRT7, UNC5B, RETREG1,
TBC1D8B, IFI44L, RIMBP2, PCGF3, NLRP11, GLRX3, NAALADL2, COG8, SPEG, RRM2, DAPK1, CCNT1, DOCK1, CLXN, EPHX4, KCNJ12, LRRC8D, P2RY4, LILRA2, MS4A1, LONRF3, ZNF438, ZFAND4, BIN2, BMI1,
KAT2B, ZNF529, MCTS1, ARL1, PGD, ITFG1, MLH3, DDI1, ARID3A, ZNF568, ASXL2, DPY19L1, OR6K2, CMYA5, DNAH2, DENND6A, F11, WDR19, PPARGC1B, DMXL2, KDM2A, HOXC11, ZNF367, MEIS1, MYLK3,
MITF, ABCA9, FBXL3, LINGO4, RRP12, SASS6, RGS6, XIRP2, ITGB5, RSPRY1, RPS6KA6, SMAGP, ATG3, PZP, POLR2B, AMOT, OVCH2, FCGR2A, CRNKL1, ZNF48, THRAP3, ANKHD1-EIF4EBP3, VN1R1, FARP1, NUF2,
CARS2, OR4L1, ECT2, OR11H4, SLC17A6, GPR87, PRRX1, CD2AP, NME9, STK35, GPAA1, PDE7B, ZNF100, LIG1, SEMA6A, CASP10, WDR45B, NDEL1, IRAK3, SBNO1, RRBP1, RPS6KA5, ADAM29, RNF130, ASCL3,
SCN4A, GORASP1, ZNF451, TCEAL5, GAS6, DHX15, BMAL1, TRIM64C, SLC22A24, TSHZ2, ZNF716, CLIP1, PRTG, FMNL3, MPHOSPH9, THSD4, KLHL14, TM7SF3, NAA16, CNTN3, FIP1L1, ZNF607, GPR142, CEP295, SLC18A1,
GNE, OR9I1, SLC44A4, ATF7IP2, ATAD5, KPRP, PTPRF, ATP1A2, LAMP3, CD300C, ZNF98, MYH6, FSIP2, MARCHF6, MC1R, ZKSCAN8, GRK7, SPOCK2, ATRN, EIF4A2, LPIN2, MAP1A, SLC35F4, MCC, NAALAD2,
FAM149A, ABCD3, SLC39A9, RAB1A, SH3RF2, MOV10L1, TCEAL9, TAF1A, CASK, SLC4A4, PIK3C2B, BTBD7, EXOSC9, GBP6, SPECC1, GSDMA, ZNF84, YLPM1, ITGA7, ADAT1, NKAP, SPATA19, CLINT1, MMP12, BPIFB2,
NUCB2, PPEF1, FHAD1, ZNF8, ITIH1, ZNF521, SIRT1, RPP30, FPR1, LIMCH1, ZDHHC11B, PLAT, OR6C76, LAMP2, PLEKHG4B

Gene set: HCC2998
